Organism: Homo sapiens
Source: Harmonizome dataset GeneRIF Biological Term Annotations
Set type: biological term
Association: gene-biological term associations from literature-supported statements describing functions of genes
Measurement: association by literature curation

Genes (30):
A2ML1, ABCA1, ADAMTS13, AIRE, ALAS2, ANGPT2, ATN1, CD34, CHEK2, ERBB2, FCN1, FLNA, HMGB1, IFNW1, IL18, IL25, IL2RG, MMP2, NPHP3, PIK3CA, PROC, RAG2, RPGRIP1L, SLC40A1, SUCLG1,
TALDO1, TLR4, TLR5, TNF, TWNK

Gene list: multiorgan
